Curated Gene Ontology annotations of one organism
Evidence codes: ISS sequence or structural similarity

host cell cytoplasm (cellular component, GO:0030430)
- PA (Protein PA-X): located in, ISS

host cell nucleus (cellular component, GO:0042025)
- PA: located in, ISS

Organism: Influenza A virus (A/Port Chalmers/1/1973(H3N2))
